Organism: Homo sapiens
Source: MSigDB 2026.2.Hs, Human Phenotype Ontology

Members (77):
- AARS1 (alanyl-tRNA synthetase 1)
- ADNP (activity dependent neuroprotector homeobox)
- ALG11 (ALG11 alpha-1,2-mannosyltransferase)
- AP2M1 (adaptor related protein complex 2 subunit mu 1)
- CARS1 (cysteinyl-tRNA synthetase 1)
- CDKL5 (cyclin dependent kinase like 5)
- CHD2 (chromodomain helicase DNA binding protein 2)
- CHD8 (chromodomain helicase DNA binding protein 8)
- CHMP1A (charged multivesicular body protein 1A)
- CLTC (clathrin heavy chain)
- CNTNAP2 (contactin associated protein 2)
- CREBBP (CREB binding lysine acetyltransferase)
- DBR1 (debranching RNA lariats 1)
- DLK1 (delta like non-canonical Notch ligand 1)
- DNAJC6 (DnaJ heat shock protein family (Hsp40) member C6)
- EP300 (EP300 lysine acetyltransferase)
- ERCC2 (ERCC excision repair 2, TFIIH core complex helicase subunit)
- ERCC3 (ERCC excision repair 3, TFIIH core complex helicase subunit)
- FOXG1 (forkhead box G1)
- GABBR2 (gamma-aminobutyric acid type B receptor subunit 2)
- GRIK2 (glutamate ionotropic receptor kainate type subunit 2)
- GRIN1 (glutamate ionotropic receptor NMDA type subunit 1)
- GTF2E2 (general transcription factor IIE subunit 2)
- GTF2H5 (general transcription factor IIH subunit 5)
- HERC1 (HECT and RLD domain containing E3 ubiquitin protein ligase family member 1)
- HTRA2 (HtrA serine peptidase 2)
- INPP4A (inositol polyphosphate-4-phosphatase type I A)
- IQSEC2 (IQ motif and Sec7 domain ArfGEF 2)
- LINGO1 (leucine rich repeat and Ig domain containing 1)
- LRRK2 (leucine rich repeat kinase 2)
- MAN2C1 (mannosidase alpha class 2C member 1)
- MBD5 (methyl-CpG binding domain protein 5)
- MECP2 (methyl-CpG binding protein 2)
- MED12 (mediator complex subunit 12)
- MEG3 (maternally expressed 3)
- MPLKIP (M-phase specific PLK1 interacting protein)
- NAV3 (neuron navigator 3)
- NEXMIF (neurite extension and migration factor)
- NF1 (neurofibromin 1)
- NLGN1 (neuroligin 1)
- NLGN3 (neuroligin 3)
- NLGN4X (neuroligin 4 X-linked)
- NTNG1 (netrin G1)
- OPHN1 (oligophrenin 1)
- PARK7 (Parkinsonism associated deglycase)
- PINK1 (PTEN induced kinase 1)
- PLA2G6 (phospholipase A2 group VI)
- PODXL (podocalyxin like)
- POGZ (pogo transposable element derived with ZNF domain)
- POLA1 (DNA polymerase alpha 1, catalytic subunit)
- PRKN (parkin RBR E3 ubiquitin protein ligase)
- PUS3 (pseudouridine synthase 3)
- RNF113A (ring finger protein 113A)
- RNU2-2 (RNA, U2 small nuclear 2)
- RTL1 (retrotransposon Gag like 1)
- SCN1A (sodium voltage-gated channel alpha subunit 1)
- SH2B1 (SH2B adaptor protein 1)
- SHANK3 (SH3 and multiple ankyrin repeat domains 3)
- SLC2A1 (solute carrier family 2 member 1)
- SLC6A1 (solute carrier family 6 member 1)
- SLC6A8 (solute carrier family 6 member 8)
- SMC1A (structural maintenance of chromosomes 1A)
- SNCA (synuclein alpha)
- SNRPN (small nuclear ribonucleoprotein polypeptide N)
- SPTBN1 (spectrin beta, non-erythrocytic 1)
- SYNGAP1 (synaptic Ras GTPase activating protein 1)
- SYNJ1 (synaptojanin 1)
- TARS1 (threonyl-tRNA synthetase 1)
- TBR1 (T-box brain transcription factor 1)
- TET3 (tet methylcytosine dioxygenase 3)
- TTC19 (tetratricopeptide repeat domain 19)
- TUBB3 (tubulin beta 3 class III)
- UBR5 (ubiquitin protein ligase E3 component n-recognin 5)
- UCHL1 (ubiquitin C-terminal hydrolase L1)
- VPS13C (vacuolar protein sorting 13 homolog C)
- WARS2 (tryptophanyl tRNA synthetase 2, mitochondrial)
- ZMYND11 (zinc finger MYND-type containing 11)

Set: HP_REDUCED_SOCIAL_RESPONSIVENESS
Reduced social responsiveness. A reduced ability to participate in the back-and-forth flow of social interaction appropriate to culture and developmental level, which is normally characterized by an influence of the behavior of one person on the behavior of another person. This results in difficulty interacting with others through emotional, physical, or verbal communication. [PMID:28707360, PMID:34924788]
Exact source: HP:0012760
